# PMC8906867-pbio.3001569.s011.xlsx-All Genes Up In SupT1 XBP1s-S7 Data List Of All Genes That Were Upregulated In SupT1DAX Cells For XBP1s Vs Basal

Organism: Homo sapiens
Source: Enrichr library Rummagene signatures
Set type: gene sets mined from supplementary tables of open-access papers
Resource: https://rummagene.com/

Labelled up (279):
TXNDC11, MTURN, SEC63, CLIC1, SND1, SSR4, SLC30A7, SLC38A10, GOLGA2, FKBP14, PILRB, CCNC, DERL3, TSPYL2, ARSA, EDEM2, TMED2, SRP68, SLC39A7, YIPF5, NUCB2, NANS, SELENOM, CRELD2, GALK2,
WDR45, TCTA, TMED9, PLCH2, SRP72, HCST, RRBP1, SMIM14, ENTPD7, SSR2, SELENOK, SYTL1, LMAN1, FBXO16, NFXL1, TMEM106A, YIF1B, ARFGAP3, CREB3L2, ARL1, HSP90B2P, TMEM263, TCEAL9, GOLGA5, FLNA,
SDF2L1, ACADVL, PAIP2B, COG3, USO1, WIPI1, DAD1, DNAJC10, GABARAPL1, PRRC1, EFNA1, ARF1, HM13, SGK3, PREB, ARF4, SIL1, FKBP11, PPIB, LRRC59, HERPUD1, TRAM1, MYDGF, PLOD3, B9D1,
CREB3, NUS1, HSP90B1, ANXA2, IL17RE, NOMO2, GMPPB, MOGS, SNPH, RPL36A, TM9SF1, RNF181, UFM1, PDE10A, FNDC3B, SLC10A7, SMPD1, FAM174B, SRPRB, SPCS3, ANG, IDE, FAM3C, GORASP2, DDOST,
SERP1, FAH, STX5, CKAP4, DERL2, EML2, PDIA3, TVP23C, MBNL2, EDEM1, RPN1, BET1, TRIM16, SLC1A4, ALG2, UGDH, PDIA5, IFI27L2, GOLPH3L, ATP6V1G2, DNAJC12, ECI2, HSPA5, SEC61B, EMP3,
CHCHD2P9, TMEM214, ERO1B, STT3A, IFI27, ERP44, TMED5, KCNK6, NOMO3, HID1, TMED10, WARS1, CALR, COPB2, KDELR2, ISG20, RABAC1, SEC31A, MTDH, ST6GALNAC4, CDC6, OSTC, GABARAPL3, PDIA4, TMF1,
SEC11C, RWDD2A, DNAJC25-GNG10, HYOU1, TXNDC15, ABAT, CANX, WFS1, SRP19, SSR3, ARMCX3, SF3B5, TMED7-TICAM2, DNAJC25, EIF2AK3, RPL36AL, MAGT1, RNASE4, SSR1, CYTH4, IFI27L1, MZB1, SPCS2, FZD2, P2RX1,
RUSF1, CALU, SHC3, ADM2, LMAN2, SEC24D, CDK2AP2, P4HB, CHPF2, FKBP1C, OST4, RAB24, ANXA2P2, MCEE, TMEM258, TVP23B, PTPRN2, FNDC3A, NT5DC2, MIA3, GFPT1, SDCBP2, FKBP2, DNAJB9, GMPPA,
TRIM16L, TBL2, CHPF, SEC23B, DNAJC3, AACS, PDIA6, RAB1A, RPN2, LIMK1, ERLEC1, MLEC, DUSP16, FKBP1A, S100A4, COPA, LYSMD3, SLC35D4, HSD17B8, SLC35C1, DQX1, GOLGB1, SEC13, SEC24C, PLPP5,
XBP1, TMED7, ARCN1, SELENOS, FTSJ1, MGAT2, TXNDC5, ZBTB7B, MANF, HSPA13, LARP1B, CCDC163, ATOSB, TRADD, FERMT3, COPE, SEC61G, SEC61A1, QPCTL, DSTN, TVP23C-CDRT4, NOMO1, HSD17B4, KIAA0513, LMNA,
CTBS, LAT, SYVN1, OS9, COPG1, PGM3, FICD, MSTO1, MEI1, C8orf44-SGK3, SLC35B1, HBP1, STRA6, SRPRA, LIME1, CORO1B, CTSD, SURF4, S100A6, TMEM39A, TMEM243, DNAJB11, SLC33A1, IL16, CHCHD2,
MCFD2, DYRK4, PDXK, BHLHA15

Study: PMC8906867
